# IFIH1-related hereditary spastic paraplegia

Organism: Homo sapiens
Source: GenCC gene-disease validity submissions

Genes (1):
- IFIH1 (interferon induced with helicase C domain 1): supportive (autosomal dominant, Orphanet) PMID:31427910

Identifier: MONDO:0975919
